Organism: Caenorhabditis elegans
Source: Gene Ontology annotations
Aspect: molecular function
Evidence codes: EXP inferred from experiment; IEA electronic annotation

Genes annotated directly (1):
- Y43F8C.13 (Nucleoside hydrolase): enables, EXP PMID:12777783; IEA

GO term: uridine nucleosidase activity
Catalysis of the reaction: H2O + uridine = ribofuranose + uracil.
Identifier: GO:0045437
Synonyms: uridine hydrolase activity
Parent terms: is a ribosylpyrimidine nucleosidase activity
